Disease: Congenital Generalized Lipodystrophy Type 5
Species: Rattus norvegicus
Database: Rat Genome Database disease ontology annotations
Description: An autosomal recessive metabolic disorder characterized by childhood onset of lipodystrophy, severe nonalcoholic fatty liver disease, dyslipidemia, hypertriglyceridemia, low HDL, and insulin-resistant diabetes mellitus. Caused by compound heterozygous mutation in the PCYT1A gene on chromosome 3q29.
Identifier: DOID:9003348
Synonyms: CGL5
Parent terms: is a congenital generalized lipodystrophy
Evidence codes: ISO sequence orthology

Genes annotated directly (1):
- Pcyt1a (phosphate cytidylyltransferase 1A, choline): ISO from OMIM; ISO from ClinVar PMID:24889630
